Organism: Xenopus laevis
Source: Alliance of Genome Resources disease annotations
Evidence codes: IEA electronic annotation

Associated genes (2):
- tlr2.L (toll like receptor 2 L homeolog): implicated via orthology, IEA based on TLR2 (Hsa)
- tlr2.S (toll like receptor 2 S homeolog): implicated via orthology, IEA based on TLR2 (Hsa)

Disease: meningococcal meningitis
A bacterial meningitis that has material basis in Neisseria meningitidis infection.
Identifier: DOID:0080176
Synonyms: meningococcic meningitis
Parent terms: is a Meningococcal Infections; is a bacterial meningitis
